Organism: Drosophila melanogaster
Source: Alliance of Genome Resources disease annotations
Evidence codes: IEA electronic annotation

Associated genes (4):
- btl (breathless): implicated via orthology, IEA based on FGFR3 (Hsa)
- Glut1 (Glucose transporter 1): marker via orthology, IEA based on SLC2A3 (Hsa)
- htl (heartless): implicated via orthology, IEA based on FGFR3 (Hsa)
- plx (pollux): implicated via orthology, IEA based on TBC1D4 (Hsa)

Disease: acanthosis nigricans
A pigmentation disease characterized by velvety, darkening of the skin usually in intertriginous areas.
Identifier: DOID:3138
Synonyms: Acanthosis Nigrican; keratosis nigricans
Parent terms: is a pigmentation disease; is a Melanosis
Child terms with annotated genes: Beare-Stevenson cutis gyrata syndrome (2); Crouzon syndrome-acanthosis nigricans syndrome (2)
